# Lgi2

Organism: Mus musculus
Source: miEAA, miRTarBase mature

microRNAs (2):
mmu-miR-223-3p, mmu-miR-181a-5p
